C-X3-C chemokine binding
Sus scrofa, Gene Ontology annotations

Binding to a C-X3-C chemokine; C-X3-C chemokines have three amino acids between the first two cysteines of the characteristic four-cysteine motif.

Identifier: GO:0019960
Parent terms: is a chemokine binding
Aspect: molecular function
Evidence codes: IBA biological aspect of ancestor; IEA electronic annotation

Genes annotated directly (4):
- CX3CR1 (C-X3-C motif chemokine receptor 1): enables, IEA
- ITGAV (integrin subunit alpha V): contributes to, IEA
- ITGB1 (integrin subunit beta 1): contributes to, IBA; IEA
- ITGB3 (integrin subunit beta 3): contributes to, IEA
